Organism: Mus musculus
Source: Gene Ontology annotations
Aspect: biological process
Evidence codes: ISO sequence orthology

Genes annotated directly (1):
- Abca2 (ATP-binding cassette, sub-family A member 2): acts upstream of, ISO

Further genes annotated to more specific terms (28):
Ch25h, Wnt4, Dkkl1, Hrh1, Marchf6, Erlin1, Malrd1, Fancd2os, Atp1a1, Erlin2, Idi2, Nr0b1, Apoe, Bmp5, Gfi1, Nfkb1, Bmp2, Pde8b, Ggcx, Snai1, Snai2, Insig2, Fgf15, Insig1, Dkk3,
Chlsn, Rest, Prox1

GO term: negative regulation of steroid metabolic process
Any process that stops, prevents, or reduces the frequency, rate or extent of the chemical reactions and pathways involving steroids.
Identifier: GO:0045939
Synonyms: down regulation of steroid metabolic process; down-regulation of steroid metabolic process; downregulation of steroid metabolic process; negative regulation of steroid metabolism
Parent terms: is a regulation of steroid metabolic process; is a negative regulation of lipid metabolic process
Regulates: negatively regulates steroid metabolic process
Child terms with annotated genes: negative regulation of steroid biosynthetic process (27); negative regulation of cholesterol metabolic process (8)
